nephron development
Mus musculus, Gene Ontology annotations

The process whose specific outcome is the progression of the nephron over time, from its formation to the mature structure. A nephron is the functional unit of the kidney.

Identifier: GO:0072006
Parent terms: is a animal gross anatomical part developmental process; part of kidney development
Child terms with annotated genes: glomerulus development (68); pronephric nephron development (2); nephron epithelium development (125); nephron morphogenesis (83); proximal/distal pattern formation involved in nephron development (5); nephrogenic mesenchyme development (3); metanephric nephron development (33)
Aspect: biological process
Evidence codes: IEA electronic annotation; IGI genetic interaction; IMP mutant phenotype; ISO sequence orthology; ISS sequence or structural similarity

Genes annotated directly (12):
- Dchs1 (dachsous cadherin related 1): acts upstream of or within, IGI with Dchs2 PMID:26116661
- Dchs2 (dachsous cadherin related 2): acts upstream of or within, IGI with Dchs1 PMID:26116661
- Dll1 (delta like canonical Notch ligand 1): involved in, IMP PMID:23806616
- Fat4 (FAT atypical cadherin 4): acts upstream of or within, IMP PMID:26116661
- Itga3 (integrin alpha 3): involved in, IEA; ISO
- Jag1 (jagged 1): involved in, IMP PMID:23806616
- Nup107 (nucleoporin 107): involved in, ISS; IEA; ISO
- Nup133 (nucleoporin 133): involved in, ISS; IEA; ISO
- Nup160 (nucleoporin 160): involved in, ISO
- Nup85 (nucleoporin 85): involved in, ISS; IEA; ISO
- Six2 (sine oculis-related homeobox 2): involved in, IMP PMID:18682239
- Wnt4 (WNT family member 4): acts upstream of or within, IMP PMID:21295565

Further genes annotated to more specific terms (149):
Timeless Wnk4 Erbb4 Cd2ap Sec61a1 Tmem59l Basp1 Vangl2 Angpt2 Col4a3 Sulf2 Smad4 Tsc2 Ctnnbip1 Pecam1 Six1 Calb1 Gli3 Pkd2 Commd5 Actn4 Acat1 Agt Eya1 Smo
Pax8 Nog Wwtr1 Gzf1 Bmp2 Wnt7b Lamb2 Myo1e Hey1 Mir217 Heyl Umod Foxc2 Cfh Hc Sall1 Mir216a Fgf1 Pdgfrb Wnt11 Notch3 Ahr Osr1 Klhl3 Lzts2
Ednra Mef2c Bcl2 Hs3st3b1 Ctnnd1 Klf15 Foxd1 Pou3f3 Pgf Dspp Hnf1b Gpr4 Cd24a Ctnnb1 Nid1 Acta2 Irx2 Egr1 Irx1 Fgf8 Adamts16 Hes1 Fgf2 Col4a4 Aqp1
Wnt9b Plce1 Cited1 Aqp11 Wt1 Sulf1 Lama5 Tek Pax2 Cd34 Gpc3 Hs2st1 Lgr4 Hoxd11 Pspn Ilk Cfi Ptpro Ampd2 Tfap2a Bmp7 Magi2 Grem1 Gata3 Pdgfb
Cd44 Ptch1 Nphs1 Notch1 Notch2 Kirrel3 Wnt1 Greb1l Hes5 Mir216b Lhx1 Tfap2b Wnt6 Mtss1 Slc22a1 Ext1 Sox9 Pbx1 Pkd1 Sox8 Shh Fmn1 Slc22a6 Comt Asxl1
Hoxa11 Myc Kif26b Foxc1 Irx3 Mpv17 Edn1 Ctns Nphs2 Npnt Bmp4 Hs3st3a1 Angpt1 Podxl Prom1 Gdnf Abcc2 Foxj1 Iqgap1 Dlg1 Tcf21 Enpep Pdgfra Tacstd2
